GO term: nuclear pore complex assembly
Species: Canis lupus familiaris
Database: Gene Ontology annotations
Description: The aggregation, arrangement and bonding together of a set of components to form a nuclear pore complex.
Identifier: GO:0051292
Synonyms: NPC assembly; nuclear pore assembly; nuclear pore biogenesis; nuclear pore biosynthesis; nuclear pore complex biogenesis; nuclear pore complex biosynthesis
Parent terms: is a nuclear pore organization; is a pore complex assembly
Aspect: biological process
Evidence codes: IEA electronic annotation

Genes annotated directly: involved in, IEA (6):
- NUP107 (nucleoporin 107)
- NUP153 (nucleoporin 153)
- NUP205 (nucleoporin 205)
- NUP98 (nucleoporin 98 and 96 precursor)
- RTN4 (reticulon 4)
- TMEM170A (transmembrane protein 170A)
